Transcription factor: HIVEP1 (HIVEP zinc finger 1)
Species: Homo sapiens
Database: ChEA3 tissue library, lymphatic
Content: genes co-expressed with the factor in samples of this tissue

Co-expressed genes (300):
SETD2, GATAD2B, PRRC2C, ATP5MFP6, RFX7, PRDM2, SIN3A, IGLV5-37, AC010733.5, BACH2, KMT2A, HMGN1P2, CTD-2017C7.3, CTD-2339M3.1, PHF3, PATL1, IGKV1-6, MED13, IGLJ3, TRAJ25, FGF9, PPTC7, NECTIN4-AS1, ARID5B, NUP153,
UBE2V1P1, IGHV2-26, AIG1P1, OR7E26P, TET2, MTRNR2L6, HIVEP2, KMT2E, AP000936.1, ZNF134, IGLV9-49, AC024060.1, MTRNR2L8, SP1, TPT1P10, PRDM4, B4GALT1, CCNI, HMGB1P7, CCR7, KAT6A, REL, IGKJ4, TAB2, MTRNR2L10,
HLA-U, SPEN, MTRNR2L11, RNMT, EZR, ANKRD17, ZHX2, TRAJ50, FOXP1, BPTF, NIPBL, WAPL, CYP2F2P, ALMS1, AC005086.2, ZSWIM6, SIPA1L1, FBXL20, RP11-397P13.6, RPL36AP33, IGLV2-5, PHC3, EP300, PLAGL2, CTD-2370N5.3,
RNF38, BRAF, USP24, ETV6, KDM3A, IGLV3-10, NCOA6, SESN3, BRD10, ASH1L, MT1XP1, GTF3AP2, FAM117B, CEP350, ELK4, AFTPH, PIAS1, DDX18, C12orf42, MXI1, AC004824.1, AC004824.2, USF3, RP11-603J24.9, H2AZP4,
SERTAD2, RP11-14I17.1, ZNF430, RP11-201O14.1, KLF7, NPAT, ZEB1, DNAJC19P5, GNA13, RPS2P41, CNOT1, AP000580.1, KMT2C, EMSY, IGLV2-28, PHACTR2P1, IGKJ3, SCAF4, CDC73, ZNF398, AFF1, RP11-539G18.1, SAP18P3, ATXN7L1, RP4-612B18.3,
RNGTTP1, CTA-331F8.1, CD55, ICE1, RAB21, MIMS1, RP11-256K9.1, RP11-247I13.6, AC020550.7, JMJD1C, HSPE1P28, LARP4B, TRAJ27, ASB7, SLC12A6, MAPK1IP1L, IGKV1OR22-5, PTBP3, BAZ1A, AC079807.3, RP1-302D9.5, RPL39P28, WNK1, KLHL24, OXSR1,
EIF5AP3, RIOK1, IGKV1-8, WAC, IGKV2-24, IGKJ5, AP000593.6, YWHAQP6, PHF20, SETD5, AC131263.1, RPLP2, IGKV1OR2-108, PIK3C3, HK2, INPP5F, CACYBPP1, P2RY10, CHD2, BLOC1S5-TXNDC5, ZCCHC2, QRSL1P3, TCP11L2, JARID2, IGLV5-45,
IGLV2-18, GID4, RP1-267D11.1, CTD-2007N20.1, RPL30, SNX27, RP11-470B22.1, SUMO2P16, RAB30, NSD3, LAGE3P1, ATXN2, REST, RP11-731J8.1, RP11-537I16.2, PHLPP2, RC3H1, ZNF571, TP53BP2, FAM47E, AL691477.1, SMAD3, AC074338.4, ZNF175, KPNA4,
SLAIN2, SERPINB2, OTUD4, GOLGA5P1, POGZ, ELF1, RP11-214K3.5, CBL, CD44, CTC-432M15.3, LY9, NDE1, ATXN7, MLLT10, RP11-392O18.2, RP11-244H3.4, NIPA2, RP11-627K11.3, ZNF8, TRAJ16, RLF, CDC42SE2, CCDC174, ETV3, SOD1P1,
MTPAP, NCOA1, TNFAIP6, ZBTB24, NFAT5, RPL7P14, CCSER2, SENP1, COBLL1, NIN, ZNF585A, POU2F1, AC011999.1, ZNF585B, SMARCC1, RP11-571F15.2, PCGF5, PSMD8P1, ZNF506, MTRNR2L2, VN1R83P, EDAR, RP11-434C1.5, CLASP1, EIF4EP1,
IGKV1OR2-11, IGKV1OR2-9, PABPC1, OLA1P3, AC019097.7, CNST, ABLIM1, RPS12P27, MAP3K9, IGKV5-2, IGKV1-5, MRPS21P9, SELL, AC017078.1, ZNF165, RP11-62J1.3, CTD-2010I16.1, MTRNR2L1, TRAJ55, RP11-513D4.3, CNOT4, CLIP1, RP5-1000K24.2, MTND5P6, USP37,
MTND2P20, RP11-1113L8.6, PKNOX1, RAB22A, MARF1, FLACC1, SGPP2, RP11-558F24.2, ERC1, SRRM1, RP11-375A20.1, PHLPP1, CREBBP, DCAKD, IFNAR1, WDR44, SLFN5, TAF3, GAPDHP49, CSNK2A2, CTD-2562G15.2, RP11-534L6.3, TRAJ32, EIF2AK3, PIGCP1
